GO term: phagocytic vesicle
Species: Mus musculus
Database: Gene Ontology annotations
Description: A membrane-bounded intracellular vesicle that arises from the ingestion of particulate material by phagocytosis.
Identifier: GO:0045335
Synonyms: phagosome
Parent terms: is a endocytic vesicle
Child terms with annotated genes: phagocytic vesicle membrane (84); early phagosome (15); phagolysosome (6)
Aspect: cellular component
Evidence codes: IBA biological aspect of ancestor; IDA direct assay; IEA electronic annotation; IGI genetic interaction; IMP mutant phenotype; IPI physical interaction; ISO sequence orthology; ISS sequence or structural similarity; NAS non-traceable author statement; TAS traceable author statement

Genes annotated directly (64):
- Actg1 (actin, gamma, cytoplasmic 1): located in, IDA PMID:19144319
- Ambra1 (autophagy/beclin 1 regulator 1): located in, IDA PMID:22493499
- Atg14 (autophagy related 14): located in, IDA PMID:22493499
- Becn1 (beclin 1, autophagy related): located in, IDA PMID:22493499
- Calr (calreticulin): located in, TAS
- Capg (capping actin protein, gelsolin like): located in, IDA PMID:19144319
- Cdc42 (cell division cycle 42): located in, IDA PMID:19144319
- Cdc42ep2 (CDC42 effector protein 2): located in, IDA PMID:19144319
- Cdc42ep4 (CDC42 effector protein 4): located in, IDA PMID:19144319
- Cybb (cytochrome b-245, beta polypeptide): located in, IDA (part of bone marrow macrophage) PMID:23303671
- Evl (Ena-vasodilator stimulated phosphoprotein): located in, IDA PMID:19144319
- Flnb (filamin, beta): located in, IDA PMID:19144319
- Fmnl1 (formin-like 1): located in, IDA PMID:21148482; IEA
- Gsn (gelsolin): located in, IDA PMID:19144319
- Irgm1 (immunity-related GTPase family M member 1): located in, IDA PMID:19144319
- Kif16b (kinesin family member 16B): located in, IDA PMID:19144319
- Kif5b (kinesin family member 5B): located in, IDA PMID:19144319
- Lamp1 (lysosomal-associated membrane protein 1): located in, IMP PMID:22190682
- Mpeg1 (macrophage expressed gene 1): located in, IDA PMID:26402460
- Mpo (myeloperoxidase): is active in, ISS; IEA; ISO | located in, IEA
- Myh9 (myosin, heavy polypeptide 9, non-muscle): located in, ISO
- Myo18a (myosin XVIIIA): located in, IDA PMID:19144319
- Myo1c (myosin IC): located in, IDA PMID:19144319
- Nod1 (nucleotide-binding oligomerization domain containing 1): located in, IDA PMID:31649195
- Nod2 (nucleotide-binding oligomerization domain containing 2): located in, ISO
- Pik3c3 (phosphatidylinositol 3-kinase catalytic subunit type 3): located in, IDA PMID:22493499
- Pld4 (phospholipase D family member 4): located in, IDA (part of mature microglial cell) PMID:22102906; IDA PMID:22102906; IEA
- Rab11fip5 (RAB11 family interacting protein 5 (class I)): is active in, IBA | located in, IDA PMID:19144319
- Rab12 (RAB12, member RAS oncogene family): located in, IDA PMID:19144319
- Rab14 (RAB14, member RAS oncogene family): is active in, IBA | located in, IEA; ISS; ISO
- Rab20 (RAB20, member RAS oncogene family): located in, IDA PMID:19144319; ISS; IEA; ISO
- Rab34 (RAB34, member RAS oncogene family): colocalizes with, IDA (part of macrophage) PMID:23197834 | located in, ISS; IEA; ISO
- Rab43 (RAB43, member RAS oncogene family): located in, IDA PMID:19144319; ISS; IEA; ISO
- Rab5a (RAB5A, member RAS oncogene family): located in, IDA PMID:22493499; IDA PMID:25568335
- Rab7 (RAB7, member RAS oncogene family): is active in, IBA | located in, ISS; ISO
- Rab7b (RAB7B, member RAS oncogene family): is active in, IBA | located in, IDA PMID:19144319; ISS; IEA; ISO
- Rab9 (RAB9, member RAS oncogene family): is active in, IBA | located in, ISS; IEA; ISO
- Rab9b (RAB9B, member RAS oncogene family): is active in, IBA | located in, ISS; IEA; ISO
- Rap1a (Rap1a member of RAS oncogene family): located in, ISO; IEA
- Scimp (SLP adaptor and CSK interacting membrane protein): located in, IMP PMID:27288407; IEA
- Slamf1 (signaling lymphocytic activation molecule family member 1): located in, IDA PMID:22493499
- Srgap2 (SLIT-ROBO Rho GTPase activating protein 2): located in, IDA PMID:21148482; IEA
- Stx11 (syntaxin 11): located in, IDA PMID:19144319
- Stx4a (syntaxin 4A (placental)): located in, IDA PMID:19144319
- Stx6 (syntaxin 6): located in, IMP PMID:22190682
- Stx8 (syntaxin 8): located in, IDA PMID:19144319
- Stxbp1 (syntaxin binding protein 1): located in, IDA PMID:19144319; IEA
- Stxbp2 (syntaxin binding protein 2): located in, IDA PMID:19144319; IEA
- Stxbp3 (syntaxin binding protein 3): located in, IDA PMID:19144319; IEA
- Stxbp4 (syntaxin binding protein 4): located in, IDA PMID:19144319
- Syt11 (synaptotagmin XI): located in, IDA (part of macrophage) PMID:25063865; IEA
- Tcirg1 (T cell, immune regulator 1, ATPase, H+ transporting, lysosomal V0 protein A3): located in, IDA PMID:19549681
- Tlr1 (toll-like receptor 1): located in, NAS PMID:11095740
- Tlr9 (toll-like receptor 9): located in, IGI with Unc93b1 PMID:18820679; IEA
- Uvrag (UV radiation resistance associated gene): located in, IPI with Slamf1 PMID:22493499
- Vamp3 (vesicle-associated membrane protein 3): located in, IDA PMID:19144319
- Vamp4 (vesicle-associated membrane protein 4): located in, IDA PMID:19144319
- Vamp7 (vesicle-associated membrane protein 7): located in, IDA PMID:15470500
- Vamp8 (vesicle-associated membrane protein 8): located in, IDA PMID:19144319
- Vim (vimentin): located in, IDA PMID:19144319
- Vps26b (VPS26 retromer complex component B): located in, IDA PMID:19144319
- Was (Wiskott-Aldrich syndrome): located in, IDA PMID:19144319
- Zdhhc5 (zinc finger, DHHC domain containing 5): located in, IDA PMID:31649195; IEA; ISO
- Zyx (zyxin): located in, IDA PMID:19144319

Genes annotated directly: located in, IEA (12):
Unc93b1 Cd82 Elane Syk Lrrk2 Pla2g5 Trim14 Appl2 Rnf115 Tlr7 Appl1 Snx3

Genes annotated directly: located in, ISS; IEA; ISO (13):
Ctss Havcr1 Mtor Rab11a Rab11b Rab22a Rab23 Rab31 Rab32 Rab38 Rab39a Rab8a Rab8b

Genes annotated directly: located in, IEA; ISO (4):
Abca1, Anxa11, Coro1a, Stx12

Further genes annotated to more specific terms (60):
- 2410137M14Rik (RIKEN cDNA 2410137M14 gene)
- Adam8 (a disintegrin and metallopeptidase domain 8)
- Anxa3 (annexin A3)
- B2m (beta-2 microglobulin)
- Clec4e (C-type lectin domain family 4, member e)
- Dmbt1 (deleted in malignant brain tumors 1)
- Dnm2 (dynamin 2)
- H2-D1 (histocompatibility 2, D region locus 1)
- H2-K1 (histocompatibility 2, K1, K region)
- H2-L (histocompatibility 2, D region locus L)
- H2-M1 (histocompatibility 2, M region locus 1)
- H2-M10.1 (histocompatibility 2, M region locus 10.1)
- H2-M10.2 (histocompatibility 2, M region locus 10.2)
- H2-M10.3 (histocompatibility 2, M region locus 10.3)
- H2-M10.4 (histocompatibility 2, M region locus 10.4)
- H2-M10.5 (histocompatibility 2, M region locus 10.5)
- H2-M10.6 (histocompatibility 2, M region locus 10.6)
- H2-M11 (histocompatibility 2, M region locus 11)
- H2-M2 (histocompatibility 2, M region locus 2)
- H2-M3 (histocompatibility 2, M region locus 3)
- H2-M5 (histocompatibility 2, M region locus 5)
- H2-M9 (histocompatibility 2, M region locus 9)
- H2-Q1 (histocompatibility 2, Q region locus 1)
- H2-Q10 (histocompatibility 2, Q region locus 10)
- H2-Q2 (histocompatibility 2, Q region locus 2)
- H2-Q4 (histocompatibility 2, Q region locus 4)
- H2-Q6 (histocompatibility 2, Q region locus 6)
- H2-Q7 (histocompatibility 2, Q region locus 7)
- H2-Q8 (histocompatibility 2, Q region locus 8)
- H2-Q9 (histocompatibility 2, Q region locus 9)
- H2-T22 (histocompatibility 2, T region locus 22)
- H2-T23 (histocompatibility 2, T region locus 23)
- H2-T24 (histocompatibility 2, T region locus 24)
- H2-T27 (histocompatibility 2, T region locus 27)
- H2-T3 (histocompatibility 2, T region locus 3)
- H2-T5 (histocompatibility 2, T region locus 5)
- Hvcn1 (hydrogen voltage-gated channel 1)
- Inpp5b (inositol polyphosphate-5-phosphatase B)
- Lamp2 (lysosomal-associated membrane protein 2)
- Mcoln1 (mucolipin 1)
- Mtmr4 (myotubularin related protein 4)
- Ocrl (OCRL, inositol polyphosphate-5-phosphatase)
- Pfpl (pore forming protein-like)
- Pikfyve (phosphoinositide kinase, FYVE type zinc finger containing)
- Pip4p1 (phosphatidylinositol-4,5-bisphosphate 4-phosphatase 1)
- Pip4p2 (phosphatidylinositol-4,5-bisphosphate 4-phosphatase 2)
- Rab10 (RAB10, member RAS oncogene family)
- Rapgef1 (Rap guanine nucleotide exchange factor (GEF) 1)
- Rilp (Rab interacting lysosomal protein)
- Sec61a1 (SEC61 translocon subunit alpha 1)
- Slc11a1 (solute carrier family 11 (proton-coupled divalent metal ion transporters), member 1)
- Slc15a2 (solute carrier family 15 (H+/peptide transporter), member 2)
- Slc48a1 (solute carrier family 48 (heme transporter), member 1)
- Slc9a9 (solute carrier family 9 (sodium/hydrogen exchanger), member 9)
- Syt7 (synaptotagmin VII)
- Tap1 (transporter 1, ATP-binding cassette, sub-family B (MDR/TAP))
- Tapbp (TAP binding protein)
- Tlr2 (toll-like receptor 2)
- Tlr6 (toll-like receptor 6)
- Unc13b (unc-13 homolog B)
